# Mitochondrial abnormalities

Organism: Homo sapiens
Source: DisGeNET, all sources
Class: Anatomical Abnormality

Score below 0.1, mostly text-mined (83):
SOD1, SNCA, LRRK2, DES, POLG, SCO2, PPARGC1A, SIRT3, TARDBP, PINK1, CHCHD10, ABCD1, APP, APRT, AR, ATM, BNIP3, CAPN3, CDKN2B, CREBBP, CYBB, CD55, TIMM8A, DLD, SARDH,
ELF4, FH, FMR1, MTOR, FUS, GABPA, GPX4, GTF2H1, HADHA, HIF1A, HSPB1, HSPB2, ITPA, MARCKS, MEFV, MFAP1, AFDN, MST1, RNR2, NFE2L2, NOS3, NOTCH3, PDK4, PLEC, PMP22,
MAPK7, MAPK8, PSEN1, SDHB, SORD, SYP, TAFAZZIN, TP53, TRPC3, UCP1, VCP, TFEB, PLA2G6, SQSTM1, HSPB3, MFN2, MRPL28, KHDRBS1, SUB1, AFG3L2, SDS, WDR45, PHB2, AGTPBP1, SIRT1,
NUP62, DISC1, NXT1, DCTN4, PARL, STARD7, ZNF746, H3P9

UMLS: C4020732
